hsa-miR-3122
Homo sapiens, Harmonizome dataset TargetScan Predicted Nonconserved microRNA Targets

Link: http://www.targetscan.org/cgi-bin/targetscan/vert_70/targetscan.cgi?mirg=hsa-miR-3122
Set type: microRNA
Association: target gene-microRNA associations predicted using nonconserved miRNA seed sequences
Measurement: association by computational motif search

Genes (578):
TNPO1, RHAG, NCALD, SMAD9, SLC43A3, CSGALNACT2, USO1, TMEM143, PYY, SPAG16, SKP1, GCSAM, MCM8, KRT222, ZRANB2, GPATCH4, ANKRD42, DDX31, SLITRK6, FNBP1L, TRIP13, TMPRSS11A, IQCK, ETNK1, YWHAZ,
SERINC5, MYF5, LDHA, ODF2, BLNK, ITGAE, ACMSD, CDH12, TTC13, POGLUT1, NRF1, PML, SEPTIN3, BCO2, NEXMIF, SIGLEC10, S100A10, ADI1, ALDH5A1, ZNF578, GATD3, RUSF1, ZNF286A, AKAP19, TENT5C,
EIF4EBP2, KRTAP4-6, PDLIM3, TADA3, SOX17, NME4, DNAJC22, MRTO4, DAPP1, MYO1A, ATRX, SULT1C2, ARHGAP42, SLC38A2, AP1G2, MREG, NPHS2, CBX5, NDUFC2, OSGIN1, ADHFE1, SLC10A1, NOX5, SLC16A2, CALHM2,
CREB5, MYOZ3, SMAGP, RNF128, RTL4, CNOT1, HOXB5, NCOA4, DISC1, FUNDC2, FCGR2B, TPBG, PTPA, ZNF8, E2F6, ENSA, MICAL3, MCMBP, FAM220A, EXT2, ANKHD1, ZNF169, TAL1, PRMT8, ERGIC1,
GCNT2, BOD1, ATP10B, PIP4K2A, FCGR2A, SULF2, STK11IP, CD8A, FUT4, KAT14, CXCL16, JPH4, CMPK2, RIMS1, SYN1, TIPRL, ASAP2, SLC25A13, PACC1, PECR, LY6S-AS1, MCCC2, GID4, ATG4D, GORASP1,
IDI2, MC2R, LIAS, UBA6, TMEM127, SLC2A2, CEP20, PER1, RHPN2, SARDH, CDKN2D, FBXO10, NKAIN4, CFAP91, TMEM14EP, CPXM2, SMTNL2, DHX32, GNL3L, RNF216, ABTB1, ISY1, HOXD3, RBP5, PLEKHF2,
LZIC, TAF4B, TCIM, ATM, ARIH2, PGM3, ZNF287, LINC01465, PRTFDC1, KDELR3, SLC35E3, ZRANB1, HSPBAP1, APOL1, FOXA2, PLIN4, CFLAR, KITLG, ERLIN2, ANKRD34A, SNX10, CLSTN2, C11orf58, MKRN2, TRHDE,
TOR1AIP1, CFAP65, CERS6, OBSL1, TMC5, OSM, ZNF775, GK2, NHLRC1, PI4K2A, APOL2, ARHGAP29, ADD3, PHC2, MYOD1, NHLH1, MINDY3, PLEKHA7, EEPD1, LSM4, CABCOCO1, ZNF589, SPATA31D4, ACTL8, PSMA1,
ZNF559-ZNF177, ANOS1, FAT3, MTMR11, BTLA, PCBP4, CDC40, ACSL6, YAF2, SYT13, INAVA, ZNF585B, SAMD9, RTN3, MOCS3, IYD, CPNE8, PPM1D, ELOC, ARID5B, GSTCD, GBP1, AMFR, PCDHA9, GRB2,
TPMT, CPD, ZNF177, HCN4, FRMD6, LCP1, TUBGCP3, SLC25A17, ZNF737, GDAP2, VPS13B, IL1RN, GTF2IRD2, KDM1B, TYRO3, SLC17A8, AKIRIN2, MAZ, GOLIM4, FGFR2, ASB8, CHST6, SEZ6L, SYT2, HPRT1,
AP4S1, EML6, C1orf116, CEACAM19, SCUBE3, ZFP90, CDK3, STK17A, PAIP1, KLHL6, CRHR2, ARRDC4, GTF2IRD2B, AWAT2, FRMPD2, KRT80, VASH1, HELZ, CRMP1, ZBP1, TNRC6A, NRG3, TBC1D32, KIAA0825, TMEM200A,
ABI3, CACNA2D2, FKBP4, DQX1, RIC3, GFPT2, ALDH3A2, STMN1, KRT72, HRNR, TRIM44, WNT2, ZNF655, FKBP9, ATCAY, PLXNA4, FAT1, VCF2, AMER3, IL2, PIGN, AP4M1, HHLA1, INPP5J, CD4,
LIAT1, SIN3A, BNIP5, APBA2, MORC3, LOC253044, CMTM4, NDC1, TRIM25, TCEA1, SLC24A3, PCK2, DNAJC5G, RNF180, PLA2G12A, POPDC1, PRPH2, FUT2, CLN6, LVRN, IBTK, ITIH5, UMPS, EXT1, ITGB5,
RBP1, PPM1F, WDR20, FCMR, IQCJ, VAMP1, MID2, STAT1, KCNC4, CCL7, CYP11A1, BEND2, PPARD, SOX13, PCLO, TMTC3, DPF3, EEF2K, CEP63, PAK6-AS1, NPAS2, CLASP2, CAMSAP1, OLR1, HILPDA,
YY2, HDAC3, WBP1, KLK13, ADARB2, KLHL4, EMX2, ZNF629, MEPCE, MTCH2, TECRL, MKX, OTULIN, TMEM200B, HSP90B1, KLHL21, OXTR, LY6G5C, CLRN1, CYSLTR1, SVIL, AGPAT3, SDK1, CYREN, CMTM5,
ATP2C1, LOXL4, MLPH, NUMB, MMADHC, RINL, SLC35E2A, FCGR3A, SDHC, RGS18, APOF, MKRN1, DUSP3, TAC3, SLC18A1, MRPS30, CLOCK, SLC35E2B, FAM135B, PPP1R17, NAT1, ATG16L2, TLR8, KDM4D, USP54,
PRLR, ARHGEF12, PDE11A, IFI27L1, RABL6, UBD, INTS13, SLC25A10, CRYZ, GBP4, SYP, GZF1, CTDSPL2, KBTBD13, SRGN, CEACAM7, GNA14, TLR7, FAM20B, ZNF74, CHST4, SOCS2, ZNF592, OCRL, WBP1L,
DPY19L1, LRRC10, ASH2L, HMGB3, SLC25A32, DNAJC12, RPP21, ZNF502, ASPH, GCC1, CCDC62, TRIM48, FCGR3B, CENPQ, ADGRG4, ACAT1, LSM1, EPHB4, ZEB2, GATB, KRABD3, MOSMO, MKI67, SLC39A4, CLSTN1,
KIAA0319L, ITSN2, SNAP29, NOTCH1, EVI2A, ISG20L2, DEFA1, MYO5A, STAP1, DLGAP1, XRN2, ALDH3B2, KLRG1, C1orf105, ABLIM2, KLHDC1, DEFA1B, RAB26, MACROH2A2, NUDT16L1, SLC30A8, CCDC107, SRR, PERP, CCNB3,
APAF1, TOLLIP, LRP11, NOL10, LOX, CDH2, GTF3C2, SDHD, GCSAML, GHR, PPP3R2, NRG2, LY75-CD302, MRPL44, C7, COL19A1, GLI2, ZCCHC14, ATG12, FSTL1, KAAG1, CD24, GBP3, CACNB4, CD96,
ODR4, PRXL2B, SPRYD7, NTN5, DDX51, PALMD, SOX11, RNF4, CD302, MAK16, SRSF5, CT45A2, CYSLTR2, CCDC117, MTRF1L, DTX4, SERF1B, TBX19, CHTOP, GNA13, TARS3, SPATA6, SERF1A, RETNLB, ARHGAP9,
XPO4, FBXW8, C3AR1, NEBL, AGTR1, HLA-DQB1, B3GALT2, SMG1, MTF1, COL4A3, MYEF2, PLA2G7, A4GNT, DPP4, GHITM, CMBL, TTC31, CNNM1, ACSL5, VASN, TNRC6C, STK26, IRAK3, TTLL10, CDKN1C,
PTCD2, CCNG1, C5orf24, CLIP3, PCDHB5, METTL14, MANF, GCOM1, QNG1, CATSPERD, ALKBH1, TRIM39-RPP21, TNS1, YBEY, RGS3, XKRX, FZD2, POTEM, RFTN2, TRMT10C, YY1, USP36, ENAM, C1QTNF9, RASSF10,
EIF1B, FBXO34, CENPN
